GO term: regulation of DNA replication
Species: Candida albicans SC5314
Database: Gene Ontology annotations
Description: Any process that modulates the frequency, rate or extent of DNA replication.
Identifier: GO:0006275
Parent terms: is a regulation of DNA metabolic process
Regulates: regulates DNA replication
Child terms with annotated genes: negative regulation of DNA replication (4); positive regulation of DNA replication (8); regulation of DNA-templated DNA replication (11)
Aspect: biological process
Evidence codes: IEA electronic annotation; NAS non-traceable author statement

Genes annotated directly (2):
- POL30 (proliferating cell nuclear antigen): acts upstream of or within, IEA
- SIM1 (SUN family protein): acts upstream of or within, NAS PMID:15269278

Further genes annotated to more specific terms (11):
- CAALFM_C207530CA (serine/threonine protein kinase)
- CDC28 (cyclin-dependent serine/threonine-protein kinase)
- CDC4 (SCF ubiquitin ligase complex subunit)
- CDC6 (AAA family ATPase)
- CDC7 (serine/threonine protein kinase)
- CSM3 (Csm3p)
- DBF4 (protein serine/threonine kinase activating protein)
- MEC1 (protein kinase)
- RIM1 (Rim1p)
- TEL1 (DNA-binding protein kinase)
- YBL053 (Ybl053p)
